# AC021593.1

Organism: Homo sapiens
Source: miEAA, NPInter mature

microRNAs (59):
- hsa-miR-106a-3p
- hsa-miR-106b-3p
- hsa-miR-129-2-3p
- hsa-miR-129-5p
- hsa-miR-130a-3p
- hsa-miR-130b-3p
- hsa-miR-151a-3p
- hsa-miR-151b
- hsa-miR-152-3p
- hsa-miR-155-3p
- hsa-miR-190a-5p
- hsa-miR-19b-1-5p
- hsa-miR-20b-3p
- hsa-miR-214-5p
- hsa-miR-219a-5p
- hsa-miR-221-3p
- hsa-miR-23a-3p
- hsa-miR-23b-3p
- hsa-miR-23c
- hsa-miR-299-3p
- hsa-miR-301a-3p
- hsa-miR-301b-3p
- hsa-miR-30b-3p
- hsa-miR-30d-3p
- hsa-miR-30e-3p
- hsa-miR-31-5p
- hsa-miR-320b
- hsa-miR-320c
- hsa-miR-320d
- hsa-miR-330-3p
- hsa-miR-335-3p
- hsa-miR-339-5p
- hsa-miR-33a-3p
- hsa-miR-33b-3p
- hsa-miR-3666
- hsa-miR-3681-3p
- hsa-miR-369-3p
- hsa-miR-372-3p
- hsa-miR-379-3p
- hsa-miR-384
- hsa-miR-4295
- hsa-miR-4429
- hsa-miR-4458
- hsa-miR-454-3p
- hsa-miR-4676-3p
- hsa-miR-490-3p
- hsa-miR-493-5p
- hsa-miR-494-3p
- hsa-miR-501-3p
- hsa-miR-502-5p
- hsa-miR-519d-3p
- hsa-miR-520f-3p
- hsa-miR-526b-3p
- hsa-miR-543
- hsa-miR-615-3p
- hsa-miR-6835-3p
- hsa-miR-708-3p
- hsa-miR-9-5p
- hsa-miR-93-3p
